PMC2410298__F1
Homo sapiens, Harmonizome dataset PFOCR Pathway Figure Associations 2023

TOLL-LIKE RECEPTORS REGULATION OF VIRAL INFECTION AND DISEASE (Pathway Figure Optical Character Recognition, )

Study: PMC2410298
Link: https://pfocr.wikipathways.org/figures/PMC2410298__F1.html
Set type: pathway

Genes (8):
- TLR6 (toll like receptor 6)
- TLR4 (toll like receptor 4)
- TLR9 (toll like receptor 9)
- TLR1 (toll like receptor 1)
- TLR7 (toll like receptor 7)
- MAVS (mitochondrial antiviral signaling protein)
- TLR3 (toll like receptor 3)
- TLR2 (toll like receptor 2)
